# Lung V2 (HLCA)-ann Level 1-Immune

Organism: Homo sapiens
Source: Enrichr library Azimuth 2023
Set type: marker genes of a cell type
Resource: https://azimuth.hubmapconsortium.org/

Genes (9):
CD52, CD53, COTL1, CXCR4, FCER1G, GMFG, LAPTM5, PTPRC, SRGN
